Lupus Erythematosus, Cutaneous
Homo sapiens, Harmonizome dataset HuGE Navigator Gene-Phenotype Associations

Set type: phenotype
Association: gene-phenotype associations by automated GWAS curation
Measurement: genetic association by text-mining

Genes (11):
C1QA FCGR2A GSTP1 HLA-A HLA-B HLA-DQB1 HLA-DRB1 LMAN1 MBL2 TNF TNFSF4
